RPL36A (Saccharomyces cerevisiae): relations recorded in curated interaction databases

RPL36A interacts with BMS1 (IntAct) [PMID 16429126]; CCL1 (IntAct) [PMID 16429126]; CCT3 (BioGRID) [PMID 18511909]; CCT4 (IntAct) [PMID 16429126]; CDC123 (IntAct) [PMID 16429126]; CPA2 (IntAct) [PMID 16429126]; EMG1 (IntAct) [PMID 16429126]; ESF1 (IntAct) [PMID 16429126]; GBP2 (IntAct) [PMID 16429126]; HMG2 (BioGRID) [PMID 28077573]; IMD2 (IntAct) [PMID 16429126]; IMP3 (IntAct) [PMID 16429126]; IMP4 (IntAct) [PMID 16429126]; KRI1 (IntAct) [PMID 16429126]; KRR1 (IntAct) [PMID 16429126]; LSG1 (IntAct/BioGRID) [PMID 16429126]; LTV1 (IntAct) [PMID 16429126]; MDN1 (IntAct) [PMID 16429126]; MKS1 (IntAct) [PMID 16429126]; MRT4 (IntAct) [PMID 16429126]; NAB2 (BioGRID) [PMID 19840948]; NAF1 (BioGRID) [PMID 15798213]; NIP7 (IntAct) [PMID 16429126]; NMD3 (IntAct) [PMID 16429126]; NOB1 (IntAct) [PMID 16429126].
RPL36A interacts with NOC4 (IntAct/BioGRID) [PMID 16429126, 29361028]; NOP14 (IntAct) [PMID 16429126]; NOP56 (IntAct) [PMID 16429126]; NOP58 (IntAct) [PMID 16429126]; NSA2 (IntAct) [PMID 16429126]; ORC1 (BioGRID) [PMID 20595233]; PIM1 (IntAct) [PMID 16429126]; PNO1 (IntAct) [PMID 16429126]; PRO1 (IntAct) [PMID 16429126]; PWP2 (IntAct/BioGRID) [PMID 16429126]; RAI1 (BioGRID) [PMID 12612077]; RCL1 (IntAct) [PMID 16429126]; RPF2 (IntAct/BioGRID) [PMID 16429126, 21926967]; RPL10 (IntAct) [PMID 16429126]; RPL13A (IntAct) [PMID 16429126]; RPL18A (IntAct) [PMID 16429126]; RPL27A (IntAct) [PMID 16429126]; RPL28 (IntAct) [PMID 16429126]; RPL3 (IntAct) [PMID 16429126]; RPL30 (IntAct) [PMID 16429126]; RPL35A (IntAct) [PMID 16429126]; RPL38 (IntAct) [PMID 16429126]; RPL5 (IntAct) [PMID 16429126]; RPL7A (IntAct) [PMID 16429126]; RPS13 (IntAct) [PMID 16429126].
RPL36A interacts with RPS17A (IntAct) [PMID 16429126]; RPS17B (IntAct) [PMID 16429126]; RPS20 (IntAct) [PMID 16429126]; RPS3 (IntAct) [PMID 16429126]; RPS5 (IntAct) [PMID 16429126]; RRP1 (IntAct) [PMID 16429126]; RRP12 (IntAct) [PMID 16429126]; RRP9 (IntAct) [PMID 16429126]; SLF1 (BioGRID) [PMID 22271760]; TIF1 (IntAct) [PMID 16429126]; TOM1 (BioGRID) [PMID 27552055]; TOP2 (IntAct) [PMID 16429126]; TSR1 (IntAct) [PMID 16429126]; UTP15 (IntAct) [PMID 16429126]; UTP18 (IntAct) [PMID 16429126]; UTP20 (IntAct) [PMID 16429126]; UTP4 (IntAct) [PMID 16429126]; UTP6 (IntAct) [PMID 16429126].